Organism: Xenopus laevis
Source: Alliance of Genome Resources disease annotations
Evidence codes: IEA electronic annotation

Associated genes (1):
- sqstm1.L (sequestosome 1 L homeolog): implicated via orthology, IEA based on SQSTM1 (Hsa)

Disease: distal myopathy with rimmed vacuoles
A distal myopathy that is characterized by adult onset of muscle weakness affecting the distal upper and lower limbs, which may result in walking difficulties, as well as proximal weakness of the shoulder girdle muscles and that has material basis in by heterozygous mutation in the SQSTM1 gene on chromosome 5q35.
Identifier: DOID:0081363
Synonyms: distal myopathy, with or without rimmed vacuoles
Parent terms: is a autosomal dominant disease; is a distal myopathy
